# cysteine-type exopeptidase activity

Organism: Gallus gallus
Source: Gene Ontology annotations
Aspect: molecular function
Evidence codes: IEA electronic annotation

Catalysis of the hydrolysis of C- or N-terminal peptide bonds in a polypeptide chain by a mechanism in which the sulfhydryl group of a cysteine residue at the active center acts as a nucleophile.

Genes annotated directly (3):
- SCRN1 (secernin 1): enables, IEA
- SCRN2 (secernin 2): enables, IEA
- SCRN3 (secernin 3): enables, IEA

Further genes annotated to more specific terms (4):
BLMH, CTSZ, MINDY1, MINDY2

Identifier: GO:0070004
Parent terms: is a cysteine-type peptidase activity; is a exopeptidase activity
Child terms with annotated genes: cysteine-type carboxypeptidase activity (3); cysteine-type aminopeptidase activity (1)
